Organism: Homo sapiens
Source: Enrichr library Rummagene signatures
Set type: gene sets mined from supplementary tables of open-access papers
Resource: https://rummagene.com/

Labelled up (161):
ABI3BP ADAM19 ADAT1 ADH7 ADPRHL1 ALDH8A1 ANGPTL2 ANO4 AP1S2 ARHGAP29 ASB2 ATP2B2 BACH2 BMX BOC BPI C2CD4A CA3 CABLES1 CACNA1I CD101 CD22 CDH18 CDH2 CDH6
CHGA CHST2 CHST4 CLU COL8A1 CPM CPNE6 CREB3L1 CRYAB CTH CTSS DCN DIXDC1 DMRTA2 DRC10 DRC7 DYNAP EGF ELFN1 EPGN EPHX4 EPS8 FAM13C FBLN2 FMN1
FMO1 FN1 GPRC5B GSTCD GUCY1B1 H3C13 H3C14 H3C15 H3C2 HECTD2 HES5 ID4 IL13RA2 IP6K3 ITGA2 ITGAX JPH2 KBTBD11 KCNJ12 KCNJ18 KCTD12 KIF16B KLHL13 KRT2 KRT24
KRT27 KRT4 LBH LCE1B LCE1C LCE1E LHFPL6 LRRK1 LTBP1 LYPD6 MAMDC2 MGAM MOXD1 MRAP2 MSMB MUC21 NAV2 NKAIN4 NRCAM NTNG1 OR6B2 OSBPL6 OTOP2 PAQR3 PARM1
PDZRN4 PITPNM1 PLA2G7 PPARG PPBP PPP1R3C PSAT1 PTAFR PTGIS PTGS1 RAB6B RBP4 RGMA RPS6KA2 RRAGD S1PR1 S1PR3 SCARA3 SCNN1G SEL1L3 SERPINA9 SERPINB12 SERPINE2 SERPINI1 SHISAL1
SLC16A4 SLC22A13 SLC26A2 SLC38A4 SLC39A8 SLC40A1 SLC4A4 SLC60A1 SLC9A2 SLC9A9 SLN SORD SPRR4 STAC STEAP4 STX11 SYTL3 TENM4 TEX101 TGM2 THBS4 TLL2 TMEM139 TMEM221 TMEM98
TMTC2 TNFRSF8 TNFSF4 TNNT3 TSLP TSPAN12 VAV3 WNT4 ZFYVE28 ZNF469 ZNF474

Gene list: PMC4761963-srep20807-s2.xls-Table S3- 1-Supplementary Table S3- 1 Differentially Up-Regulated Genes By PAX6-a OCT4 KLF4 Transduction 162 Genes
Study: PMC4761963
